Organism: Homo sapiens
Source: Harmonizome dataset Kinase Library Serine Threonine Kinome Atlas
Set type: kinase
Association: substrate-kinase associations from high-thorughput phosphoproteomics data
Measurement: protein phosphorylation by PSPA

Genes (100):
- KAT7 (lysine acetyltransferase 7)
- ZBTB48 (zinc finger and BTB domain containing 48)
- CASP3 (caspase 3)
- ZNF660 (zinc finger protein 660)
- ATXN2L (ataxin 2 like)
- CCDC88A (coiled-coil and HOOK domain protein 88A)
- E4F1 (E4F transcription factor 1)
- RACGAP1 (Rac GTPase activating protein 1)
- PLEC (plectin)
- RBM10 (RNA binding motif protein 10)
- RBM17 (RNA binding motif protein 17)
- ZBTB43 (zinc finger and BTB domain containing 43)
- ZNF37A (zinc finger protein 37A)
- ZNF805 (zinc finger protein 805)
- ZNF614 (zinc finger protein 614)
- ZNF552 (zinc finger protein 552)
- SCAF1 (SR-related CTD associated factor 1)
- ZNF182 (zinc finger protein 182)
- HECTD3 (HECT domain E3 ubiquitin protein ligase 3)
- ZNF883 (zinc finger protein 883)
- TTN (titin)
- DSG3 (desmoglein 3)
- ZNF106 (zinc finger protein 106)
- RALGAPA1 (Ral GTPase activating protein catalytic subunit alpha 1)
- ZNF19 (zinc finger protein 19)
- ZNF282 (zinc finger protein 282)
- ZFP3 (ZFP3 zinc finger protein)
- ZNF460 (zinc finger protein 460)
- ALOX5 (arachidonate 5-lipoxygenase)
- GATA1 (GATA binding protein 1)
- ZNF444 (zinc finger protein 444)
- ZSCAN31 (zinc finger and SCAN domain containing 31)
- ZSCAN30 (zinc finger and SCAN domain containing 30)
- AHNAK2 (AHNAK nucleoprotein 2)
- ZC3HAV1 (zinc finger CCCH-type containing, antiviral 1)
- BCL11A (BCL11 transcription factor A)
- ZFP1 (ZFP1 zinc finger protein)
- ZNF250 (zinc finger protein 250)
- ZNF23 (zinc finger protein 23)
- ZNF852 (zinc finger protein 852)
- ZNF587 (zinc finger protein 587)
- ZNF322 (zinc finger protein 322)
- KLF16 (KLF transcription factor 16)
- RTCA (RNA 3'-terminal phosphate cyclase)
- ITFG2 (integrin alpha FG-GAP repeat containing 2)
- ANKHD1 (ankyrin repeat and KH domain containing 1)
- ZNF574 (zinc finger protein 574)
- ZNF771 (zinc finger protein 771)
- ZNF24 (zinc finger protein 24)
- MRTFA (myocardin related transcription factor A)
- ZBTB7A (zinc finger and BTB domain containing 7A)
- RFX5 (regulatory factor X5)
- ZNF3 (zinc finger protein 3)
- ZNF362 (zinc finger protein 362)
- ZKSCAN3 (zinc finger with KRAB and SCAN domains 3)
- ZKSCAN7 (zinc finger with KRAB and SCAN domains 7)
- ZKSCAN8 (zinc finger with KRAB and SCAN domains 8)
- ZFP62 (ZFP62 zinc finger protein)
- DISC1 (DISC1 scaffold protein)
- SUN2 (Sad1 and UNC84 domain containing 2)
- H3C7 (H3 clustered histone 7)
- FLNA (filamin A)
- ZNF787 (zinc finger protein 787)
- KLF2 (KLF transcription factor 2)
- ZNF658 (zinc finger protein 658)
- ZNF384 (zinc finger protein 384)
- EHMT2 (euchromatic histone lysine methyltransferase 2)
- H1-4 (H1.4 linker histone, cluster member)
- H1-5 (H1.5 linker histone, cluster member)
- SLC4A4 (solute carrier family 4 member 4)
- DRD4 (dopamine receptor D4)
- ZNF629 (zinc finger protein 629)
- ZSCAN12 (zinc finger and SCAN domain containing 12)
- KLF4 (KLF transcription factor 4)
- CTNND1 (catenin delta 1)
- DGAT1 (diacylglycerol O-acyltransferase 1)
- IKZF3 (IKAROS family zinc finger 3)
- SP1 (Sp1 transcription factor)
- CAPG (capping actin protein, gelsolin like)
- PRDM13 (PR/SET domain 13)
- REPIN1 (replication initiator 1)
- DAAM2 (dishevelled associated activator of morphogenesis 2)
- DAXX (death domain associated protein)
- CDKN1A (cyclin dependent kinase inhibitor 1A)
- ZNF691 (zinc finger protein 691)
- SMURF2 (SMAD specific E3 ubiquitin protein ligase 2)
- IKZF1 (IKAROS family zinc finger 1)
- MYLK (myosin light chain kinase)
- ZBTB24 (zinc finger and BTB domain containing 24)
- ZNF296 (zinc finger protein 296)
- ZNF311 (zinc finger protein 311)
- ZNF316 (zinc finger protein 316)
- PFN1 (profilin 1)
- SGIP1 (SH3GL interacting endocytic adaptor 1)
- ZNF397 (zinc finger protein 397)
- DYRK2 (dual specificity tyrosine phosphorylation regulated kinase 2)
- ZNF286A (zinc finger protein 286A)
- ZNF264 (zinc finger protein 264)
- ZNF268 (zinc finger protein 268)
- ZNF324 (zinc finger protein 324)

Set: PBK
PDZ binding kinase. This gene encodes a serine/threonine protein kinase related to the dual specific mitogen-activated protein kinase kinase (MAPKK) family. Evidence suggests that mitotic phosphorylation is required for its catalytic activity. The encoded protein may be involved in the activation of lymphoid cells and support testicular functions, with a suggested role in the process of spermatogenesis. Overexpression of this gene has been implicated in tumorigenesis. Alternative splicing results in multiple transcript variants. [provided by RefSeq, Jul 2013] (NCBI Entrez Gene Database, 55872)
